Organism: Gallus gallus
Source: miRDB v6.0
Method: targets predicted by MirTarget, scored from 50 to 100; a score above 80 is most likely real

Predicted targets, score 80 to 90 (21):
- INO80D (INO80 complex subunit D)
- MFAP1 (microfibrillar associated protein 1)
- ELAVL2 (ELAV like RNA binding protein 2)
- SLC6A6 (solute carrier family 6 member 6)
- TMEM136C (TLC domain containing 5C)
- USP48 (ubiquitin specific peptidase 48)
- HDHD2 (haloacid dehalogenase like hydrolase domain containing 2)
- ACER3 (alkaline ceramidase 3)
- APPBP2 (amyloid beta precursor protein binding protein 2)
- KCNS2 (potassium voltage-gated channel modifier subfamily S member 2)
- GDA (guanine deaminase)
- SLC44A5 (solute carrier family 44 member 5)
- SCFD2 (sec1 family domain containing 2)
- PCGF5 (polycomb group ring finger 5)
- NFASC (neurofascin)
- RARS2 (arginyl-tRNA synthetase 2, mitochondrial)
- LIMO1 (LIM domain only 1)
- TIMP2 (TIMP metallopeptidase inhibitor 2)
- RTN4RL1 (reticulon 4 receptor like 1)
- AMMECR1L (AMMECR1 like)
- ARPC5L (actin related protein 2/3 complex subunit 5 like)

Predicted targets, score 90 to 100 (3):
- KIF2C (kinesin family member 2C)
- PHTF1 (putative homeodomain transcription factor 1)
- CTNNB1 (catenin beta 1)

Transcript models since retired from RefSeq, score 80 or more (22):
XM_003641125, XM_004936554, XM_004946780, XM_015276139, XM_015276140, XM_015276141, XM_015276143, XM_015276144, XM_015276145, XM_015276148, XM_015276149, XM_015277735, XM_015278890, XM_015280736, XM_015280885, XM_015281298, XM_015287552, XM_015287553, XM_015287554, XM_015291291, XM_015293090, XM_422312

microRNA: gga-miR-1625-5p
